Organism: Mus musculus
Source: miEAA, miRTarBase mature

microRNAs (4):
- mmu-miR-3971
- mmu-miR-346-5p
- mmu-miR-760-5p
- mmu-miR-5046

microRNA set: Polr3b
